# Negative Acute Phase Proteins Synthesis

Organism: Homo sapiens
Source: Enrichr library Elsevier Pathway Collection
Set type: genes taking part in a curated pathway
Resource: http://www.transgene.ru/disease-pathways/

Genes (48):
ALB, CEBPA, CPB2, ELANE, GH1, GHR, GRB2, HIF1A, HNF1A, HNF4A, IL1A, IL1B, IL1R1, IL1RAP, IL6, IL6R, IL6ST, IRAK1, IRAK4, JAK1, JAK2, MAP2K2, MAP2K4, MAP3K14, MAP3K7,
MAPK1, MAPK8, MYD88, NFKBIA, PPARA, PTPN11, RAF1, RARG, RBP1, RXRA, SERPINA6, SERPINC1, SOS1, STAT3, TF, TNF, TNFRSF1A, TNFRSF1B, TRADD, TRAF2, TRAF6, TTR, VDR
